Embryo Loss
Mus musculus, Rat Genome Database disease ontology annotations

Early pregnancy loss during the EMBRYO, MAMMALIAN stage of development. In the human, this period comprises the second through eighth week after fertilization.

Identifier: DOID:9004994
Synonyms: blastocyst disintegration; disintegration of blastocyst; Disintegration of Embryo; Embryo Death; Embryo Deaths; Embryo Disintegration
Parent terms: is a Death; is a Spontaneous Abortions
Child terms with annotated genes: oocyte/zygote/embryo maturation arrest 15 (1); oocyte/zygote/embryo maturation arrest 16 (1)
Evidence codes: EXP inferred from experiment; IMP mutant phenotype; ISO sequence orthology

Genes annotated directly (19):
- Cdk2 (cyclin dependent kinase 2): ISO from CTD PMID:35038060
- Cdkn1a (cyclin dependent kinase inhibitor 1A): ISO from CTD PMID:35038060
- Cxcl12 (C-X-C motif chemokine ligand 12): IMP PMID:18384776
- Foxo3 (forkhead box O3): ISO from CTD PMID:35038060
- Gpx4 (glutathione peroxidase 4): ISO from CTD PMID:12566075
- Grk2 (G protein-coupled receptor kinase 2): ISO from CTD PMID:17008600
- Igf2 (insulin-like growth factor 2): ISO PMID:18778817
- Il18 (interleukin 18): ISO PMID:21920610
- Lcmt1 (leucine carboxyl methyltransferase 1): ISO from CTD PMID:17724024
- Lif (leukemia inhibitory factor): ISO from CTD PMID:23409146
- Map3k7 (mitogen-activated protein kinase kinase kinase 7): IMP PMID:22972987
- Mir105 (microRNA 105): EXP from CTD PMID:35038060
- Parg (poly (ADP-ribose) glycohydrolase): ISO from CTD PMID:15591342
- Sall1 (spalt like transcription factor 1): IMP PMID:11688560
- Sall4 (spalt like transcription factor 4): IMP PMID:16790473
- Slc31a1 (solute carrier family 31, member 1): ISO from CTD PMID:11391004
- Tab2 (TGF-beta activated kinase 1/MAP3K7 binding protein 2): IMP PMID:22972987
- Tnfrsf1a (tumor necrosis factor receptor superfamily, member 1a): IMP PMID:22972987
- Ube2n (ubiquitin-conjugating enzyme E2N): ISO from CTD PMID:16738225

Further genes annotated to more specific terms (2):
Tle6, Padi6
